Organism: Canis lupus familiaris
Source: Gene Ontology annotations
Aspect: biological process
Evidence codes: IEA electronic annotation

Genes annotated directly (1):
- ACVR1 (activin A receptor type 1): involved in, IEA

GO term: positive regulation of determination of dorsal identity
Any process that activates or increases the frequency, rate or extent of determination of dorsal identity.
Identifier: GO:2000017
Parent terms: is a positive regulation of developmental process; is a positive regulation of multicellular organismal process; is a regulation of determination of dorsal identity
Regulates: positively regulates determination of dorsal identity
